# negative regulation of mitotic cell cycle (GO:0045930)

Organism: Homo sapiens
Source: miEAA, GO Annotations indirect mature

microRNAs (702):
hsa-miR-4635 hsa-miR-627-5p hsa-miR-6751-3p hsa-miR-3678-3p hsa-miR-887-5p hsa-miR-7843-3p hsa-miR-6798-5p hsa-let-7b-5p hsa-miR-8069 hsa-miR-5088-3p hsa-miR-6870-5p hsa-miR-3119 hsa-miR-519d-3p hsa-miR-331-3p hsa-miR-208b-5p hsa-miR-3665 hsa-miR-6801-3p hsa-miR-29b-3p hsa-miR-410-3p hsa-miR-4676-3p hsa-miR-6760-5p hsa-miR-335-3p hsa-miR-1288-5p hsa-miR-4795-3p hsa-miR-27a-3p
hsa-miR-7151-5p hsa-miR-421 hsa-miR-217-5p hsa-miR-31-5p hsa-miR-4784 hsa-miR-33b-3p hsa-miR-183-5p hsa-miR-4471 hsa-miR-5683 hsa-miR-6715a-3p hsa-miR-590-3p hsa-miR-383-3p hsa-miR-17-5p hsa-miR-942-3p hsa-miR-1267 hsa-miR-1249-5p hsa-miR-639 hsa-miR-429 hsa-miR-503-3p hsa-miR-4282 hsa-miR-5191 hsa-miR-6820-5p hsa-miR-24-3p hsa-miR-514b-5p hsa-miR-6838-5p
hsa-miR-4685-5p hsa-miR-2355-5p hsa-miR-548at-3p hsa-miR-520f-3p hsa-miR-548z hsa-miR-581 hsa-miR-513a-3p hsa-miR-1301-3p hsa-miR-3659 hsa-miR-4733-3p hsa-miR-208a-5p hsa-miR-605-3p hsa-miR-4803 hsa-miR-4802-3p hsa-miR-3136-5p hsa-miR-6844 hsa-miR-6852-3p hsa-miR-6882-5p hsa-miR-3977 hsa-miR-125b-2-3p hsa-miR-6835-3p hsa-miR-302d-3p hsa-miR-642a-5p hsa-miR-15b-5p hsa-miR-6857-3p
hsa-miR-4731-3p hsa-miR-192-5p hsa-miR-3912-5p hsa-miR-4698 hsa-miR-372-3p hsa-miR-7113-5p hsa-miR-548az-5p hsa-let-7a-5p hsa-miR-4438 hsa-miR-377-5p hsa-miR-588 hsa-miR-6868-5p hsa-miR-631 hsa-miR-16-5p hsa-miR-539-3p hsa-miR-550b-2-5p hsa-miR-1227-3p hsa-miR-222-3p hsa-miR-5682 hsa-miR-548m hsa-miR-367-3p hsa-miR-203a-3p hsa-miR-1305 hsa-miR-2116-3p hsa-miR-1253
hsa-miR-4701-5p hsa-miR-200a-5p hsa-miR-148a-3p hsa-miR-3916 hsa-miR-3173-3p hsa-miR-4769-3p hsa-miR-3666 hsa-miR-6755-5p hsa-miR-4421 hsa-miR-4261 hsa-miR-5571-3p hsa-miR-3605-5p hsa-miR-4446-5p hsa-miR-29c-3p hsa-miR-636 hsa-miR-4659b-5p hsa-miR-6512-5p hsa-miR-6816-3p hsa-miR-6825-5p hsa-miR-6134 hsa-miR-6871-3p hsa-miR-548as-3p hsa-miR-548ag hsa-miR-6832-3p hsa-miR-4436b-3p
hsa-miR-484 hsa-miR-8081 hsa-miR-302e hsa-miR-513b-5p hsa-miR-3175 hsa-miR-3153 hsa-miR-943 hsa-miR-98-5p hsa-miR-4716-3p hsa-miR-6783-5p hsa-miR-5680 hsa-miR-4511 hsa-miR-19b-3p hsa-miR-6513-5p hsa-miR-106a-5p hsa-miR-1277-5p hsa-miR-7852-3p hsa-miR-4763-3p hsa-miR-3156-3p hsa-miR-338-5p hsa-miR-143-5p hsa-miR-20a-5p hsa-miR-190a-5p hsa-miR-7977 hsa-miR-4782-3p
hsa-miR-5003-5p hsa-miR-600 hsa-miR-1199-5p hsa-miR-3194-3p hsa-miR-8052 hsa-miR-6881-3p hsa-miR-222-5p hsa-miR-367-5p hsa-miR-2681-5p hsa-miR-6818-3p hsa-miR-3658 hsa-miR-4749-3p hsa-miR-196a-5p hsa-miR-1-3p hsa-miR-548b-3p hsa-miR-6883-5p hsa-miR-153-3p hsa-miR-374a-5p hsa-miR-7159-5p hsa-miR-544b hsa-miR-548aj-3p hsa-miR-199a-5p hsa-miR-3121-3p hsa-miR-1827 hsa-miR-4465
hsa-miR-7515 hsa-miR-221-3p hsa-miR-5192 hsa-miR-552-5p hsa-miR-3187-3p hsa-miR-4685-3p hsa-miR-4797-5p hsa-miR-7854-3p hsa-miR-6858-5p hsa-miR-501-5p hsa-miR-200b-5p hsa-miR-4743-3p hsa-miR-219b-5p hsa-miR-450a-1-3p hsa-miR-6861-3p hsa-miR-4700-5p hsa-miR-3122 hsa-miR-4735-3p hsa-miR-25-3p hsa-miR-92a-3p hsa-miR-7157-5p hsa-miR-381-3p hsa-miR-520e-3p hsa-miR-122b-5p hsa-miR-3909
hsa-miR-548ay-3p hsa-miR-452-5p hsa-miR-4710 hsa-miR-28-5p hsa-miR-423-5p hsa-miR-4436a hsa-miR-20b-5p hsa-miR-4747-5p hsa-miR-548d-3p hsa-miR-8485 hsa-miR-4676-5p hsa-miR-2276-5p hsa-miR-548t-5p hsa-miR-133b hsa-miR-892c-3p hsa-miR-3133 hsa-miR-98-3p hsa-miR-6830-5p hsa-miR-3663-3p hsa-miR-3919 hsa-miR-432-5p hsa-miR-5196-5p hsa-miR-548v hsa-miR-519c-3p hsa-miR-5696
hsa-miR-548ah-5p hsa-miR-619-3p hsa-miR-127-5p hsa-miR-4709-5p hsa-miR-125a-5p hsa-miR-593-3p hsa-let-7f-1-3p hsa-miR-7856-5p hsa-miR-561-3p hsa-miR-6133 hsa-miR-362-3p hsa-miR-6513-3p hsa-miR-513c-5p hsa-miR-1260b hsa-miR-6807-3p hsa-miR-4513 hsa-miR-495-5p hsa-miR-1266-5p hsa-miR-4463 hsa-miR-1292-5p hsa-miR-4671-3p hsa-miR-4739 hsa-miR-495-3p hsa-miR-4254 hsa-miR-6870-3p
hsa-miR-603 hsa-miR-1264 hsa-miR-8085 hsa-miR-6805-3p hsa-miR-101-3p hsa-miR-4761-3p hsa-miR-548aq-3p hsa-miR-301a-5p hsa-miR-4306 hsa-miR-7108-3p hsa-miR-376a-3p hsa-miR-1265 hsa-miR-4441 hsa-miR-7150 hsa-miR-4700-3p hsa-miR-3978 hsa-miR-6866-5p hsa-miR-3154 hsa-miR-6758-3p hsa-miR-4672 hsa-miR-3150a-3p hsa-miR-448 hsa-miR-374b-5p hsa-miR-873-5p hsa-miR-651-3p
hsa-miR-6878-5p hsa-miR-30d-3p hsa-miR-643 hsa-miR-1207-5p hsa-miR-4728-5p hsa-miR-204-5p hsa-miR-8065 hsa-miR-383-5p hsa-miR-4644 hsa-miR-152-3p hsa-miR-328-3p hsa-miR-4314 hsa-miR-646 hsa-miR-26a-5p hsa-miR-940 hsa-miR-6748-3p hsa-miR-15a-5p hsa-miR-5000-3p hsa-miR-511-3p hsa-miR-93-3p hsa-miR-6814-5p hsa-miR-200b-3p hsa-miR-548at-5p hsa-miR-6739-5p hsa-miR-642b-5p
hsa-miR-6766-3p hsa-miR-570-5p hsa-miR-4267 hsa-miR-509-3-5p hsa-miR-4756-5p hsa-miR-1321 hsa-miR-384 hsa-miR-520d-3p hsa-miR-6826-3p hsa-miR-4639-5p hsa-miR-548c-3p hsa-miR-449a hsa-miR-483-5p hsa-miR-3140-3p hsa-miR-329-5p hsa-miR-548n hsa-miR-7151-3p hsa-miR-937-5p hsa-miR-4439 hsa-miR-378a-3p hsa-miR-650 hsa-miR-623 hsa-miR-532-3p hsa-miR-4646-5p hsa-miR-5011-5p
hsa-miR-4436b-5p hsa-miR-182-5p hsa-miR-133a-3p hsa-miR-1910-3p hsa-miR-4650-3p hsa-miR-139-5p hsa-miR-4433a-3p hsa-miR-3192-5p hsa-miR-4505 hsa-miR-6130 hsa-let-7a-3p hsa-miR-4645-3p hsa-miR-6817-5p hsa-miR-4748 hsa-miR-3944-5p hsa-miR-3924 hsa-miR-4786-3p hsa-miR-34b-5p hsa-miR-4295 hsa-miR-197-5p hsa-let-7b-3p hsa-miR-4510 hsa-miR-34a-5p hsa-miR-8060 hsa-miR-503-5p
hsa-let-7f-2-3p hsa-miR-152-5p hsa-miR-3125 hsa-miR-125b-5p hsa-miR-6740-5p hsa-miR-5702 hsa-miR-34c-5p hsa-miR-4793-5p hsa-miR-3679-5p hsa-miR-6891-3p hsa-miR-200c-3p hsa-miR-29a-3p hsa-miR-302a-3p hsa-miR-3612 hsa-miR-6855-3p hsa-miR-877-3p hsa-miR-548ah-3p hsa-miR-1297 hsa-miR-552-3p hsa-miR-4699-3p hsa-miR-302d-5p hsa-miR-455-5p hsa-miR-6734-3p hsa-miR-22-3p hsa-miR-6068
hsa-miR-4435 hsa-miR-181a-5p hsa-miR-8066 hsa-miR-6809-5p hsa-miR-4653-3p hsa-miR-3158-5p hsa-miR-369-3p hsa-miR-21-5p hsa-miR-130a-3p hsa-miR-3926 hsa-miR-3661 hsa-miR-7111-5p hsa-miR-33a-5p hsa-miR-1343-5p hsa-miR-4477a hsa-miR-4418 hsa-miR-4738-3p hsa-miR-122b-3p hsa-miR-3907 hsa-miR-17-3p hsa-miR-4521 hsa-miR-221-5p hsa-miR-449c-5p hsa-miR-7843-5p hsa-miR-186-3p
hsa-miR-3132 hsa-miR-548j-3p hsa-miR-223-5p hsa-miR-3934-3p hsa-miR-520b-3p hsa-miR-5692a hsa-miR-1909-5p hsa-miR-363-3p hsa-miR-519e-3p hsa-miR-5581-3p hsa-miR-218-5p hsa-miR-1284 hsa-miR-6763-5p hsa-miR-196b-5p hsa-miR-759 hsa-miR-193b-3p hsa-miR-324-5p hsa-miR-4742-5p hsa-miR-6865-5p hsa-miR-107 hsa-miR-6511a-5p hsa-miR-6754-5p hsa-miR-1197 hsa-miR-657 hsa-miR-6854-5p
hsa-miR-21-3p hsa-miR-211-5p hsa-miR-3941 hsa-miR-4524b-5p hsa-miR-3714 hsa-miR-5195-3p hsa-miR-125a-3p hsa-miR-492 hsa-miR-93-5p hsa-miR-188-3p hsa-miR-5692b hsa-miR-6735-5p hsa-miR-4485-5p hsa-miR-615-3p hsa-miR-633 hsa-miR-186-5p hsa-miR-3606-3p hsa-miR-485-5p hsa-miR-596 hsa-miR-509-5p hsa-miR-6127 hsa-miR-548x-3p hsa-miR-4464 hsa-miR-302b-5p hsa-miR-5698
hsa-miR-1260a hsa-miR-148b-3p hsa-miR-6791-3p hsa-miR-4298 hsa-miR-3117-3p hsa-miR-215-5p hsa-miR-7975 hsa-miR-219a-1-3p hsa-miR-4303 hsa-miR-149-3p hsa-miR-5787 hsa-miR-5693 hsa-miR-4652-3p hsa-miR-187-5p hsa-miR-4693-3p hsa-miR-4729 hsa-miR-7106-5p hsa-miR-3163 hsa-miR-3609 hsa-miR-140-3p hsa-miR-485-3p hsa-miR-765 hsa-miR-6731-5p hsa-miR-548s hsa-miR-203a-5p
hsa-miR-155-5p hsa-miR-4744 hsa-miR-4796-3p hsa-miR-301a-3p hsa-miR-548au-3p hsa-miR-764 hsa-miR-6758-5p hsa-miR-3671 hsa-miR-184 hsa-miR-300 hsa-miR-4319 hsa-miR-6794-5p hsa-miR-4310 hsa-miR-5694 hsa-miR-513c-3p hsa-miR-6715b-5p hsa-miR-568 hsa-miR-4468 hsa-miR-1303 hsa-miR-4657 hsa-miR-6075 hsa-miR-4287 hsa-miR-548h-3p hsa-miR-6872-5p hsa-miR-9500
hsa-miR-365a-5p hsa-miR-4255 hsa-miR-5087 hsa-miR-323a-3p hsa-miR-3202 hsa-miR-5692c hsa-miR-8059 hsa-miR-5699-3p hsa-miR-3616-3p hsa-miR-877-5p hsa-miR-6815-5p hsa-let-7c-5p hsa-miR-335-5p hsa-miR-548am-3p hsa-miR-6856-5p hsa-miR-5196-3p hsa-miR-4518 hsa-miR-5047 hsa-miR-6892-3p hsa-miR-875-3p hsa-miR-339-5p hsa-miR-6768-5p hsa-miR-548bb-3p hsa-miR-548e-5p hsa-miR-6507-5p
hsa-miR-4790-3p hsa-miR-1302 hsa-miR-505-3p hsa-miR-6891-5p hsa-miR-510-3p hsa-miR-6859-5p hsa-miR-18a-5p hsa-miR-888-5p hsa-miR-6715b-3p hsa-miR-302c-3p hsa-miR-3136-3p hsa-miR-4713-5p hsa-miR-1236-3p hsa-miR-519a-3p hsa-miR-6858-3p hsa-miR-371b-3p hsa-miR-2054 hsa-miR-548t-3p hsa-miR-30e-3p hsa-miR-498-5p hsa-miR-3192-3p hsa-miR-424-5p hsa-miR-6499-3p hsa-miR-6785-5p hsa-miR-4269
hsa-miR-4524a-5p hsa-miR-4653-5p hsa-miR-1229-5p hsa-miR-619-5p hsa-miR-92b-3p hsa-miR-142-3p hsa-miR-4695-5p hsa-miR-4276 hsa-miR-6733-5p hsa-miR-3162-5p hsa-miR-520c-3p hsa-miR-30a-3p hsa-miR-4487 hsa-miR-548ap-3p hsa-miR-548ai hsa-miR-4736 hsa-miR-106b-5p hsa-miR-204-3p hsa-miR-590-5p hsa-miR-4646-3p hsa-miR-32-5p hsa-miR-548ae-3p hsa-miR-6895-3p hsa-miR-4692 hsa-miR-6797-5p
hsa-miR-19a-3p hsa-miR-194-5p hsa-miR-4632-5p hsa-miR-5688 hsa-miR-548aa hsa-miR-4689 hsa-miR-124-3p hsa-miR-144-3p hsa-miR-3137 hsa-miR-5701 hsa-miR-8062 hsa-miR-5006-3p hsa-miR-3147 hsa-miR-4667-5p hsa-miR-513a-5p hsa-miR-3914 hsa-miR-27b-3p hsa-miR-1185-2-3p hsa-miR-4514 hsa-miR-3148 hsa-miR-526b-3p hsa-miR-129-5p hsa-miR-365b-5p hsa-miR-4711-5p hsa-miR-210-5p
hsa-miR-5190 hsa-miR-150-5p hsa-miR-5007-5p hsa-miR-6837-5p hsa-miR-6516-5p hsa-miR-340-5p hsa-miR-7155-3p hsa-miR-19a-5p hsa-miR-3199 hsa-miR-1294 hsa-miR-296-5p hsa-miR-505-5p hsa-miR-6884-5p hsa-miR-6516-3p hsa-miR-548ba hsa-miR-329-3p hsa-miR-8063 hsa-miR-766-3p hsa-miR-670-5p hsa-miR-449b-5p hsa-miR-4270 hsa-miR-3690 hsa-miR-4684-5p hsa-miR-193b-5p hsa-miR-519b-3p
hsa-miR-138-5p hsa-miR-4491 hsa-miR-130b-3p hsa-miR-4433b-5p hsa-miR-6506-5p hsa-miR-6757-5p hsa-miR-500a-5p hsa-miR-520a-3p hsa-miR-497-5p hsa-miR-139-3p hsa-miR-4779 hsa-miR-4506 hsa-miR-5197-3p hsa-miR-219a-5p hsa-miR-5580-3p hsa-miR-6129 hsa-miR-218-1-3p hsa-miR-6793-3p hsa-miR-3180-5p hsa-miR-665 hsa-miR-1185-1-3p hsa-miR-148a-5p hsa-miR-6879-5p hsa-miR-4258 hsa-miR-6804-5p
hsa-miR-5008-5p hsa-miR-6753-5p hsa-miR-515-3p hsa-miR-575 hsa-miR-18b-5p hsa-miR-3179 hsa-miR-548ac hsa-miR-7847-3p hsa-miR-103a-3p hsa-miR-195-5p hsa-miR-145-5p hsa-miR-376b-3p hsa-miR-2682-5p hsa-miR-373-3p hsa-miR-8089 hsa-miR-6829-3p hsa-miR-3150b-3p hsa-miR-454-3p hsa-miR-185-5p hsa-miR-4789-5p hsa-miR-5691 hsa-miR-2467-3p hsa-miR-6782-3p hsa-miR-3185 hsa-miR-302f
hsa-miR-190a-3p hsa-miR-302b-3p hsa-miR-939-5p hsa-miR-4666a-3p hsa-miR-301b-3p hsa-miR-6077 hsa-miR-7156-3p hsa-miR-32-3p hsa-miR-96-3p hsa-miR-4762-3p hsa-miR-4509 hsa-miR-6507-3p hsa-miR-1185-5p hsa-miR-6072 hsa-miR-7-5p hsa-miR-33b-5p hsa-miR-4801 hsa-miR-6895-5p hsa-miR-4659a-5p hsa-miR-302c-5p hsa-miR-4768-3p hsa-miR-3921 hsa-miR-6810-3p hsa-miR-3913-5p hsa-miR-4723-5p
hsa-miR-4755-5p hsa-miR-26b-5p
